Organism: Homo sapiens
Source: MSigDB 2026.2.Hs, GO cellular component

Members (5):
- ABRAXAS2 (abraxas 2, BRISC complex subunit)
- BABAM1 (BRISC and BRCA1 A complex member 1)
- BABAM2 (BRISC and BRCA1 A complex member 2)
- BRCC3 (BRCA1/BRCA2-containing complex subunit 3)
- SHMT2 (serine hydroxymethyltransferase 2)

Gene set: GOCC_BRISC_COMPLEX
BRISC complex
Exact source: GO:0070552
